# PD189471

Organism: Homo sapiens
Source: Probes & Drugs

Targets (4):
- CACNA1C (calcium voltage-gated channel subunit alpha1 C): biochemical pActivity 4.52
- EPHX2 (epoxide hydrolase 2): biochemical pActivity 7.44; cellular pActivity 6.74
- KCNH2 (potassium voltage-gated channel subfamily H member 2): biochemical pActivity 4.6
- CYP3A4 (cytochrome P450 family 3 subfamily A member 4): biochemical pActivity 5.0
